Transcription factor: ESRRA (estrogen related receptor alpha)
Species: Homo sapiens
Database: ChEA3 tissue library, fibroblast
Content: genes co-expressed with the factor in samples of this tissue

Co-expressed genes (300):
FKBP8, DVL1, SBF1, TMEM259, ZBTB7B, TMEM250, PPP1R9B, PKN1, SLC4A2, GAK, GRK2, TAOK2, NSMF, AKT1, STRN4, PTPA, NELFB, GIPC1, EIF4H, TRAF7, PITPNM1, SUPT5H, EVI5L, USF2, AP2A1,
IRF2BP1, ATXN7L3, SMG5, SENP3, RABL6, CENPB, SCRIB, MAZ, MIB2, USP20, CEP170B, SCAP, CLUH, BAG6, LONP1, UPF1, ADAM15, LRP3, AP1S1, RNF40, FBXL19, PGAP6, KDM5C, FZR1, RAB35,
ISOC2, SLC66A2, CDC34, PSMD3, LEMD2, GNB2, DGCR2, LRFN4, MFN2, ZNF598, SCAF1, PPP6R1, ZNF282, KIFC2, FBXW5, GNA11, ABHD17A, SDF4, UBA1, LZTS2, HGS, SCYL1, EEF2, ARL8A, ZSWIM8,
CSNK1G2, NCDN, FSCN1, INTS1, ANAPC2, KCTD17, MINK1, PEX5, PES1, HDAC5, ZNF316, PWWP2B, CLPTM1, ZNF787, GPSM1, GDI1, CAPN15, ZNF205, NBL1, CALM3, FAM53B, ATAD3A, TLE5, MOGS, PPP6R2,
IP6K1, U2AF2, ST3GAL4, USP5, PPP1R12C, ERF, TEKTIP1, DGKZ, EXOC7, TBKBP1, KLC2, MGAT4B, UBXN6, SLC38A10, NEURL4, YKT6, REPIN1, MAP7D1, PKD1, REXO1, USP19, KLF16, PIK3R2, STK11, TSC22D4,
MED24, CLCN7, ACAP3, ZFTRAF1, ZBTB22, DHX30, DAPK3, NIBAN2, BSG, IRAK1, ARFGAP1, MAP3K10, BAHD1, SGTA, KLHDC3, SH3GLB2, AP3D1, GNB1, CACTIN, RAB11FIP3, THRA, STUB1, GBF1, SEC61A1, APH1A,
ADD1, CCDC106, FURIN, STX5, SSBP4, ZNF777, FXR2, DNAJB2, RPS6KA4, CTDP1, PLEKHM2, CIC, BLTP2, ANXA6, WRNIP1, ARAP1, ABHD8, BTBD2, PNPLA6, WDR81, GLYR1, FAM168B, DDX23, CCAR2, APBB1,
SNPH, SH3BP5L, TOM1L2, ZNF653, PI4KA, RUSF1, MADD, PPP2R1A, CLIP2, GIT1, GET3, VPS26B, ABR, RIC8A, TMEM129, RAB5C, AKAP8L, KIF1C, CHTF8, EDC4, BRSK1, CDC42BPB, CDK16, NACC1, ZNF646,
PIP5K1C, MLLT1, ATG2A, CHPF2, GNL1, HIRA, INPPL1, PIP4K2B, MAPK8IP3, PHC2, TBC1D9B, MAP2K2, PPP2R5B, MAFK, MPRIP, ORMDL3, TMEM63B, RING1, BAX, TRIP6, GRINA, ELK1, GSK3A, CMTR1, USP35,
FLII, MTA2, SND1, VPS18, RGP1, CERK, ACADVL, MAST2, MAFG, TMEM132A, EIF4G1, GTF3C1, DLG4, FAM171A2, TRIR, SKIC2, ARF3, PPP1R16A, PFKL, FLYWCH1, CDIPT, NOP9, INF2, SLC39A7, CDC37,
TP53I13, NADK, TBC1D10B, WDR82, RBM42, FAM219A, PKM, TSSK5P, DNAJC5, TSPAN17, SNRNP70, FOXO4, HOMER3, PLXNA1, MLLT6, PHRF1, CORO1B, MMP14, NUCB1, ZNF512B, MIGA2, RAB1B, NUMA1, LZTR1, MFSD12,
HLA-A, LLGL1, AKAP17A, UBTF, ZC3H7B, VAV2, GTPBP6, ZER1, EVA1B, MTCH1, STARD3, ARHGAP39, SEPTIN5, VARS1, GTPBP1, SEC24C, DIRAS1, UBE3C, EHBP1L1, LMF2, TRPC4AP, ZBTB4, EMILIN1, SLC2A4RG, NOMO1
